# Primary Malignant Liver Neoplasm

Organism: Homo sapiens
Source: DisGeNET, all sources
Class: Neoplastic Process

Score 0.1 to 0.3 (1):
ACOT12

Score below 0.1, mostly text-mined (59):
AFP, TP53, PTEN, VEGFA, CDKN2A, MTHFR, CASP3, CCNA2, CD151, CRP, CYP2C19, CYP2D6, CYP3A5, EPHB2, GLUL, HGF, HIF1A, HMBS, HMGB1, HSPG2, HTC2, IGF2, LAG3, MET, MTR,
REG3A, PRKN, PDCD1, PECAM1, ABCB1, MAPK1, BRD2, RPL29, SERPINB3, SERPINB4, SELP, SST, ST13, TAFAZZIN, TGFB1, TLN1, TYMS, NRP1, BCL10, GDF15, NUAK1, SMC4, NDC80, TBC1D9, WWTR1,
LAPTM4B, HHIP, MUL1, TLN2, CBLL2, MIR146A, MIR185, MIR34A, MIR501

UMLS: C0024620
